GO term: thiamine binding
Species: Dictyostelium discoideum
Database: Gene Ontology annotations
Description: Binding to thiamine (vitamin B1), a water soluble vitamin present in fresh vegetables and meats, especially liver.
Identifier: GO:0030975
Synonyms: thiamin binding; vitamin B1 binding
Parent terms: is a vitamin binding; is a cation binding; is a alcohol binding; is a heterocyclic compound binding; is a sulfur compound binding
Aspect: molecular function
Evidence codes: IEA electronic annotation

Genes annotated directly (1):
- DDB_G0267546 (hypothetical protein): enables, IEA
